Organism: Mus musculus (genes given as human orthologs)
Source: Harmonizome dataset MPO Gene-Phenotype Associations
Set type: phenotype
Association: gene-phenotype associations from phenotyping studies of knockout mice
Measurement: association by various assays depending on phenotype

Genes (150):
ADAM17 HEY2 RNF4 GBE1 ECE1 TBX1 NTF3 SUFU CREBBP TCTN2 ZFPM2 AIP JUN PCSK6 TGFBR3 BMPR2 GPC3 RXRA DVL2 ACVR2B PRICKLE1 FGF19 ANKS6 HOXA1 GDF1
DNAH11 PSEN1 HECTD1 CXCR4 SMAD7 ADAM19 YWHAE PEPD NPRL3 FGFRL1 FOXP1 LRP2 PCSK5 IFT25 PAX3 FLNA NIPBL ATP2A2 TRIP11 SMAD6 AP2B1 HHEX DNAH5 DRC1 NF1
B9D1 JMJD6 ADAMTS6 ZBTB14 CNTRL ARID1A GATA4 EP300 RFX3 EDNRA BMP4 PKD1 CFC1 CXCL12 DAW1 NTRK3 ODAD2 KAT6A FKBP1A DAND5 MRTFB BAZ1B SIRT1 GJA5 MMP21
TGFB2 PHC1 JARID2 TBX5 EDN1 FOXC2 CC2D2A MGRN1 ATE1 TFAP2A PDGFRA CYP51A1 PNN NXN PTK7 PLVAP LUZP1 PITX2 SRSF10 DNM2 NFATC1 RERE FBLN1 DHRS3 ACKR3
KLF3 KIF7 PLAGL1 NSD2 DOCK1 CRKL CCDC39 TAB1 SEMA3C CCN1 XIRP2 MEGF8 CEP290 PDS5A SOX11 MYH10 FGFR2 RIPPLY3 CITED2 VEGFA FOXC1 ROBO1 HEG1 TBX3 FENDRR
ROR2 LTBP1 DCTN5 PTPN11 ALDH1A2 IFT88 SALL4 PDS5B CHD7 TLL1 SMARCA4 DNAAF4 SOS1 SOX4 PKD2 NOS3 LEFTY1 BICC1 ZIC3 GBX2 VANGL2 NCOR2 FES LIN28A DAAM1

Set: ventricular septal defect
A heart septal defect characterized by an opening in the interventricular septum, causing a shunt between ventricles. (Human Disease Ontology, DOID_1657)
Link: http://www.informatics.jax.org/searches/Phat.cgi?id=MP:0010402
